Platelet-derived growth factor receptor (PDGFR)
Therapeutic Target Database, successful target

Synonyms: Platelet-derived growth factor receptor tyrosine kinase; PDGFR kinase; PDGF-R

Drugs by highest clinical status
Approved: CT-102 (activator); Pazopanib HCl (inhibitor); Intedanib (modulator); Imatinib (inhibitor)
Phase 4: Trapidil (inhibitor)
Phase 3: TKI258 (inhibitor); Rosiglitazone + metformin (inhibitor)
Phase 2: Vorolanib; BAY-57-9352 (inhibitor); X-82 (modulator)
Patented: PMID25623274-Compound-WO2014132220C2 (inhibitor); PMID25623274-Compound-WO2014132220C1 (inhibitor)
Discontinued in Phase 3: Motesanib (inhibitor)
Terminated: CGP-53716 (modulator)
Investigative: PDGF gene therapy (activator)
